# Ambiguous Genitalia

Organism: Homo sapiens
Source: Enrichr library DisGeNET
Set type: genes associated with a disease
Resource: https://www.disgenet.org

Genes (57):
- FREM2 (FRAS1 related extracellular matrix 2)
- CILK1 (ciliogenesis associated kinase 1)
- WDR35 (WD repeat domain 35)
- CHD4 (chromodomain helicase DNA binding protein 4)
- AKR1C3 (aldo-keto reductase family 1 member C3)
- MAP3K1 (mitogen-activated protein kinase kinase kinase 1)
- SHBG (sex hormone binding globulin)
- DHCR7 (7-dehydrocholesterol reductase)
- TRAIP (TRAF interacting protein)
- PMP22 (peripheral myelin protein 22)
- DYNC2I1 (dynein 2 intermediate chain 1)
- POR (cytochrome p450 oxidoreductase)
- CYP17A1 (cytochrome P450 family 17 subfamily A member 1)
- GATA4 (GATA binding protein 4)
- IFT80 (intraflagellar transport 80)
- POMC (proopiomelanocortin)
- TWIST2 (twist family bHLH transcription factor 2)
- RIPK4 (receptor interacting serine/threonine kinase 4)
- VAMP7 (vesicle associated membrane protein 7)
- HSD3B1 (hydroxy-delta-5-steroid dehydrogenase, 3 beta- and steroid delta-isomerase 1)
- MPZ (myelin protein zero)
- B9D1 (B9 domain containing 1)
- PHGDH (phosphoglycerate dehydrogenase)
- LHCGR (luteinizing hormone/choriogonadotropin receptor)
- ZFPM2 (zinc finger protein, FOG family member 2)
- TSPYL1 (TSPY like 1)
- SRD5A2 (steroid 5 alpha-reductase 2)
- HSD17B3 (hydroxysteroid 17-beta dehydrogenase 3)
- HSD3B2 (hydroxy-delta-5-steroid dehydrogenase, 3 beta- and steroid delta-isomerase 2)
- AR (androgen receptor)
- DECR1 (2,4-dienoyl-CoA reductase 1)
- DYNC2H1 (dynein cytoplasmic 2 heavy chain 1)
- TXNRD1 (thioredoxin reductase 1)
- CEP120 (centrosomal protein 120)
- NR0B1 (nuclear receptor subfamily 0 group B member 1)
- NR5A1 (nuclear receptor subfamily 5 group A member 1)
- GRIP1 (glutamate receptor interacting protein 1)
- AMH (anti-Mullerian hormone)
- DMRT3 (doublesex and mab-3 related transcription factor 3)
- TOE1 (target of EGR1, exonuclease)
- CYB5A (cytochrome b5 type A)
- FRAS1 (Fraser extracellular matrix complex subunit 1)
- BUB1B (BUB1 mitotic checkpoint serine/threonine kinase B)
- WWOX (WW domain containing oxidoreductase)
- HSD17B6 (hydroxysteroid 17-beta dehydrogenase 6)
- SRY (sex determining region Y)
- CYP11B1 (cytochrome P450 family 11 subfamily B member 1)
- AKR1C2 (aldo-keto reductase family 1 member C2)
- AKR1C1 (aldo-keto reductase family 1 member C1)
- SOX3 (SRY-box transcription factor 3)
- WT1 (WT1 transcription factor)
- ATRX (ATRX chromatin remodeler)
- DYNC2I2 (dynein 2 intermediate chain 2)
- ARX (aristaless related homeobox)
- NEK1 (NIMA related kinase 1)
- PSAT1 (phosphoserine aminotransferase 1)
- SOX9 (SRY-box transcription factor 9)
